Gene list: autosomal recessive nonsyndromic deafness
Species: Homo sapiens
Database: Harmonizome dataset DISEASES Text-mining Gene-Disease Association Evidence Scores
Description: A nonsyndromic deafness characterized by an autosomal recessive inheritance mode. (Human Disease Ontology, DOID_0050565)
Set type: disease
Association: gene-disease associations from automated text-mining of biomedical literature
Measurement: association by text-mining

Genes (77):
- GJB2 (gap junction protein beta 2)
- TMPRSS3 (transmembrane serine protease 3)
- TMPRSS4 (transmembrane serine protease 4)
- OTOF (otoferlin)
- GJB6 (gap junction protein beta 6)
- MYO15A (myosin XVA)
- DCANP1 (dendritic cell associated nuclear protein 1)
- RAB8B (RAB8B, member RAS oncogene family)
- TMC1 (transmembrane channel like 1)
- TECTA (tectorin alpha)
- MYO7A (myosin VIIA)
- WHRN (whirlin)
- SLC26A4 (solute carrier family 26 member 4)
- TRIOBP (TRIO and F-actin binding protein)
- STRCP1 (stereocilin pseudogene 1)
- STRC (stereocilin)
- FOXI1 (forkhead box I1)
- OTOG (otogelin)
- CLDN14 (claudin 14)
- SLC37A1 (solute carrier family 37 member 1)
- MYO1F (myosin IF)
- CDH23 (cadherin related 23)
- SYT3 (synaptotagmin 3)
- ATP8A2 (ATPase phospholipid transporting 8A2)
- PDZD7 (PDZ domain containing 7)
- LHFPL5 (LHFPL tetraspan subfamily member 5)
- USH1C (USH1 protein network component harmonin)
- OTOA (otoancorin)
- TMIE (transmembrane inner ear)
- UBASH3A (ubiquitin associated and SH3 domain containing A)
- NUDT9 (nudix hydrolase 9)
- ZNRF4 (zinc and ring finger 4)
- OPRD1 (opioid receptor delta 1)
- GNAZ (G protein subunit alpha z)
- GSTT2 (glutathione S-transferase theta 2 (gene/pseudogene))
- GSTT2B (glutathione S-transferase theta 2B)
- PDE9A (phosphodiesterase 9A)
- ESRRB (estrogen related receptor beta)
- PCBD1 (pterin-4 alpha-carbinolamine dehydratase 1)
- MYOF (myoferlin)
- TFF1 (trefoil factor 1)
- ESPN (espin)
- COL11A2P1 (collagen type XI alpha 2 pseudogene 1)
- COL11A2 (collagen type XI alpha 2 chain)
- ANK3 (ankyrin 3)
- GJA3 (gap junction protein alpha 3)
- NEUROG1 (neurogenin 1)
- COCH (cochlin)
- GJB3 (gap junction protein beta 3)
- FGF9 (fibroblast growth factor 9)
- PCDH15 (protocadherin related 15)
- INTS11 (integrator complex subunit 11)
- COL11A1 (collagen type XI alpha 1 chain)
- GNB1 (G protein subunit beta 1)
- HPN (hepsin)
- TFF2 (trefoil factor 2)
- KCNJ10 (potassium inwardly rectifying channel subfamily J member 10)
- OCA2 (OCA2 melanosomal transmembrane protein)
- SIX1 (SIX homeobox 1)
- TPCN2 (two pore segment channel 2)
- ALAD (aminolevulinate dehydratase)
- TNFRSF14 (TNF receptor superfamily member 14)
- SERPINB6 (serpin family B member 6)
- TFAM (transcription factor A, mitochondrial)
- TFF3 (trefoil factor 3)
- PTPRS (protein tyrosine phosphatase receptor type S)
- FGF19 (fibroblast growth factor 19)
- ABCG1 (ATP binding cassette subfamily G member 1)
- MMP11 (matrix metallopeptidase 11)
- WFS1 (wolframin ER transmembrane glycoprotein)
- LIG3 (DNA ligase 3)
- APPL1 (adaptor protein, phosphotyrosine interacting with PH domain and leucine zipper 1)
- DYSF (dysferlin)
- SHANK2 (SH3 and multiple ankyrin repeat domains 2)
- CCL4 (C-C motif chemokine ligand 4)
- MPZ (myelin protein zero)
- MAP4 (microtubule associated protein 4)
